Organism: Gallus gallus
Source: Gene Ontology annotations
Aspect: biological process
Evidence codes: IEA electronic annotation

Genes annotated directly (1):
- SLC38A2 (solute carrier family 38 member 2): involved in, IEA

GO term: asparagine transport
The directed movement of asparagine, alpha-aminosuccinamic acid, into, out of or within a cell, or between cells, by means of some agent such as a transporter or pore.
Identifier: GO:0006867
Parent terms: is a neutral amino acid transport; is a carboxylic acid transport; is a nitrogen compound transport
